Relations of Homo sapiens ATP2A2 in curated interaction databases, through Pathway Commons

ATP2A2 interacts with AAR2 (BioGRID) [PMID 28515276]; ABI2 (DIP) [PMID 24357318]; ACE2 (BioGRID) [PMID 34709727, 36057605, 36584595]; ADCK2 (IntAct/BioGRID) [PMID 32707033]; ADIPOR2 (BioGRID) [PMID 35993436]; ADRB2 (BioGRID) [PMID 23798571]; AGR2 (BioGRID) [PMID 30575818]; AIFM1 (IntAct/BioGRID) [PMID 29568061]; AIMP2 (BioGRID) [PMID 31792442]; AMFR (BioGRID) [PMID 21343306]; ANKRD55 (BioGRID) [PMID 31620119]; APBB1 (IntAct) [PMID 24284412]; APOE (BioGRID) [PMID 31536960]; APP (IntAct) [PMID 30664241]; ARMC8 (BioGRID) [PMID 29911972]; ASB1 (BioGRID) [PMID 24337577]; ASB14 (BioGRID) [PMID 24337577]; ASB17 (BioGRID) [PMID 24337577]; ASB5 (BioGRID) [PMID 24337577]; ASPH (BioGRID) [PMID 31536960]; ASXL1 (BioGRID) [PMID 32683582]; ATF2 (IntAct/BioGRID) [PMID 22304920]; ATP1A1 (BioGRID) [PMID 35681168]; ATP1B1 (BioGRID) [PMID 26344197]; ATP2A1 (BioGRID) [PMID 31536960, 33961781, 34079125].
ATP2A2 interacts with ATP2A3 (BioGRID) [PMID 33961781]; ATP6V1A (BioGRID) [PMID 31536960]; ATP6V1B2 (BioGRID) [PMID 31536960]; AURKAIP1 (IntAct/BioGRID) [PMID 29568061]; AURKB (BioGRID) [PMID 31586073]; BAP1 (BioGRID) [PMID 35446349]; BCAP31 (BioGRID) [PMID 34079125]; BCKDHA (BioGRID) [PMID 31536960]; BCKDHB (BioGRID) [PMID 31536960]; BCL2 (HPRD) [PMID 9788433]; BET1 (IntAct/BioGRID) [PMID 29568061]; BIRC3 (BioGRID) [PMID 30948266]; BMPR1A (BioGRID) [PMID 27684187]; BRK1 (DIP) [PMID 24357318]; BSG (BioGRID) [PMID 31536960]; CAMK2A (HPRD) [PMID 7929371]; CANX (IntAct/BioGRID) [PMID 20528919, 22045338, 31536960, 35271311]; CCDC47 (BioGRID) [PMID 35271311]; CCDC8 (BioGRID) [PMID 24711643]; CCNF (BioGRID) [PMID 36114006]; CCR4 (IntAct/BioGRID) [PMID 28298427]; CD274 (BioGRID) [PMID 36376293]; CDC34 (BioGRID) [PMID 29564676]; CDIPT (DIP) [PMID 24357318]; CDK1 (IntAct/BioGRID) [PMID 26496610].
ATP2A2 interacts with CDK9 (BioGRID) [PMID 26209609, 27684187]; CFTR (IntAct/BioGRID) [PMID 17110338, 25661196, 26618866, 31324722, 36012204]; CHRM5 (IntAct/BioGRID) [PMID 28298427]; CIT (BioGRID) [PMID 31586073]; CLEC4E (BioGRID) [PMID 34709727]; CLN3 (BioGRID) [PMID 23464991]; CLN5 (BioGRID) [PMID 23464991]; CLN6 (IntAct) [PMID 30177828]; CNR2 (IntAct/BioGRID) [PMID 31616248]; COIL (BioGRID) [PMID 34079125]; COQ8A (IntAct/BioGRID) [PMID 32707033]; CORO1C (BioGRID) [PMID 31536960]; CSNK1A1 (BioGRID) [PMID 27684187]; CTCF (BioGRID) [PMID 30459231]; CTDNEP1 (IntAct/BioGRID) [PMID 27880917]; CTNNB1 (BioGRID) [PMID 27684187]; CUL3 (IntAct/BioGRID) [PMID 21145461, 35563538]; CUL7 (BioGRID) [PMID 24711643]; CXADR (BioGRID) [PMID 34079125]; CYB5R3 (BioGRID) [PMID 35271311]; CYC1 (BioGRID) [PMID 31536960]; CYFIP1 (DIP) [PMID 24357318]; DDOST (BioGRID) [PMID 35271311]; DDRGK1 (BioGRID) [PMID 32807901]; DERL1 (BioGRID) [PMID 28137758, 34079125].
ATP2A2 interacts with DNAH12 (BioGRID) [PMID 24337577]; DOT1L (BioGRID) [PMID 35850772]; DPF2 (BioGRID) [PMID 28533407]; DPP4 (BioGRID) [PMID 34709727]; DST (DIP) [PMID 24357318]; E2F3 (IntAct) [PMID 22157815]; ECT2 (BioGRID) [PMID 22990118, 31586073]; EGFR (IntAct/BioGRID) [PMID 15657067, 23956138, 24189400, 35384245]; EGLN3 (BioGRID) [PMID 26972000]; ELAVL1 (BioGRID) [PMID 19322201]; ELP4 (IntAct/BioGRID) [PMID 30021884]; EMC1 (BioGRID) [PMID 27342126]; EMC2 (BioGRID) [PMID 27342126]; EMC4 (BioGRID) [PMID 35271311]; EMC8 (BioGRID) [PMID 31536960, 35271311]; EMD (BioGRID) [PMID 34079125]; ERBB2 (IntAct) [PMID 24189400]; ERLIN2 (IntAct/BioGRID) [PMID 21343306]; ESR1 (IntAct/BioGRID) [PMID 31527615]; ESR2 (BioGRID) [PMID 29509190]; ESRRB (BioGRID) [PMID 24189400]; EXD2 (BioGRID) [PMID 32877691]; EZH2 (BioGRID) [PMID 24457600, 36517590]; F2RL1 (IntAct/BioGRID) [PMID 28298427]; FAM20C (BioGRID) [PMID 32149426].
ATP2A2 interacts with FANCD2 (BioGRID) [PMID 31180492]; FBXO25 (BioGRID) [PMID 20473970]; FBXO42 (BioGRID) [PMID 36129980]; FBXW7 (BioGRID) [PMID 33658012]; G3BP1 (IntAct) [PMID 34901782]; G3BP2 (IntAct) [PMID 34901782]; GABRA1 (BioGRID) [PMID 36030824]; GOLT1B (IntAct/BioGRID) [PMID 26496610]; GPR17 (BioGRID) [PMID 33961781]; H4C1 (BioGRID) [PMID 30804502]; H4C11 (BioGRID) [PMID 30804502]; H4C12 (BioGRID) [PMID 30804502]; H4C13 (BioGRID) [PMID 30804502]; H4C14 (BioGRID) [PMID 30804502]; H4C15 (BioGRID) [PMID 30804502]; H4C16 (BioGRID) [PMID 30804502]; H4C2 (BioGRID) [PMID 30804502]; H4C3 (BioGRID) [PMID 30804502]; H4C4 (BioGRID) [PMID 30804502]; H4C5 (BioGRID) [PMID 30804502]; H4C6 (BioGRID) [PMID 30804502]; H4C8 (BioGRID) [PMID 30804502]; H4C9 (BioGRID) [PMID 30804502]; HACD1 (IntAct/BioGRID) [PMID 28330616]; HACD3 (BioGRID) [PMID 25036637].
ATP2A2 interacts with HDAC5 (BioGRID) [PMID 21081666]; HGS (BioGRID) [PMID 19019082]; HK1 (BioGRID) [PMID 31536960]; HMOX2 (BioGRID) [PMID 31536960]; HSD17B11 (BioGRID) [PMID 34079125]; HSD3B7 (BioGRID) [PMID 34079125]; HSPA1A (BioGRID) [PMID 32687490]; HSPA1B (BioGRID) [PMID 32687490]; HSPA7 (BioGRID) [PMID 32687490]; HSPA8 (BioGRID) [PMID 27684187]; HSPB1 (BioGRID) [PMID 30669930]; HSPB8 (IntAct/BioGRID) [PMID 32707033]; ILK (IntAct/BioGRID) [PMID 23455922, 25852190, 32707033]; IRS1 (HPRD) [PMID 9295312]; IRS2 (HPRD) [PMID 9295312]; ISG15 (BioGRID) [PMID 33024031]; ITPR3 (IntAct/BioGRID) [PMID 22045338, 22939629]; JMJD4 (IntAct/BioGRID) [PMID 24981860]; JUN (IntAct) [PMID 25609649]; KIF14 (BioGRID) [PMID 31586073]; KIF23 (IntAct/BioGRID) [PMID 26496610, 31586073]; KLF16 (IntAct/BioGRID) [PMID 35140242]; KLF8 (IntAct/BioGRID) [PMID 35140242]; KLF9 (IntAct/BioGRID) [PMID 35140242]; KPNA5 (IntAct) [PMID 25158218].
ATP2A2 interacts with KRT18 (DIP) [PMID 24357318]; KRT19 (DIP) [PMID 24357318]; KRT8 (DIP) [PMID 24357318]; L3MBTL1 (IntAct/BioGRID) [PMID 27705803]; LARP7 (BioGRID) [PMID 26725010]; LCP1 (DIP) [PMID 24357318]; LETM1 (BioGRID) [PMID 35831314]; LGR4 (BioGRID) [PMID 24639526]; LIMA1 (DIP) [PMID 24357318]; LMAN1 (BioGRID) [PMID 26344197]; LMBR1L (BioGRID) [PMID 31073040]; LONP1 (BioGRID) [PMID 31536960]; LRPPRC (BioGRID) [PMID 31536960]; LRRC31 (BioGRID) [PMID 33005030]; LRRC59 (BioGRID) [PMID 31536960, 34079125]; LRRK2 (IntAct/BioGRID) [PMID 24725412, 31046837]; MAD2L2 (IntAct/BioGRID) [PMID 29656893, 30154076]; MAP1B (BioGRID) [PMID 35777956]; MAP2K7 (IntAct/BioGRID) [PMID 32707033]; MAPK7 (IntAct/BioGRID) [PMID 31980649]; MAPT (IntAct) [PMID 35063084]; MARCHF5 (BioGRID) [PMID 32877691]; MBOAT1 (IntAct/BioGRID) [PMID 26496610]; MDC1 (BioGRID) [PMID 22990118]; MDM2 (BioGRID) [PMID 24583282].
ATP2A2 interacts with MECOM (BioGRID) [PMID 30462309]; MED12 (BioGRID) [PMID 27684187]; MEN1 (BioGRID) [PMID 35850772]; MKI67 (IntAct/BioGRID) [PMID 26949251]; MMGT1 (BioGRID) [PMID 35271311]; MPTX1 (IntAct/BioGRID) [PMID 30021884]; MTCH2 (BioGRID) [PMID 26344197]; MYC (IntAct/BioGRID) [PMID 17314511, 17353931, 29467282, 36424410]; MYCN (BioGRID) [PMID 35013218]; MYO18A (DIP) [PMID 24357318]; NCKAP1 (DIP) [PMID 24357318]; NCLN (BioGRID) [PMID 35271311]; NCSTN (IntAct/BioGRID) [PMID 26496610]; NDUFA9 (BioGRID) [PMID 31536960]; NDUFS1 (BioGRID) [PMID 31536960]; NDUFS3 (BioGRID) [PMID 31536960]; NDUFS4 (BioGRID) [PMID 26344197]; NDUFS7 (BioGRID) [PMID 31536960]; NDUFS8 (BioGRID) [PMID 31536960]; NDUFV1 (BioGRID) [PMID 31536960]; NEPRO (BioGRID) [PMID 26472760]; NHSL1 (DIP) [PMID 24357318]; NIFK (BioGRID) [PMID 34079125]; NNT (BioGRID) [PMID 31536960]; NOS2 (BioGRID) [PMID 23438482].
ATP2A2 interacts with NOTCH2 (BioGRID) [PMID 26344197]; NPC1 (BioGRID) [PMID 33144569]; NPTN (BioGRID) [PMID 31536960]; NR2C2 (BioGRID) [PMID 30463901]; NSA2 (IntAct/BioGRID) [PMID 30021884]; NSDHL (BioGRID) [PMID 35271311]; NTRK1 (IntAct/BioGRID) [PMID 25921289, 35384245]; NTRK3 (IntAct/BioGRID) [PMID 35384245]; NUDCD2 (BioGRID) [PMID 32665550]; NUP155 (BioGRID) [PMID 34079125]; OPRD1 (IntAct) [PMID 20528919]; OTULIN (BioGRID) [PMID 37589075]; P2RY6 (IntAct/BioGRID) [PMID 30833792]; P4HA1 (BioGRID) [PMID 31536960]; P4HB (IntAct) [PMID 22045338]; PALMD (IntAct/BioGRID) [PMID 30021884]; PARD3 (BioGRID) [PMID 34079125]; PARP1 (BioGRID) [PMID 34079125]; PCNA (IntAct) [PMID 26030842]; PDHA1 (IntAct/BioGRID) [PMID 29128334, 31536960]; PDHB (BioGRID) [PMID 31536960]; PDK3 (IntAct/BioGRID) [PMID 32707033]; PDS5A (BioGRID) [PMID 31010829]; PEX3 (BioGRID) [PMID 34079125]; PGRMC1 (BioGRID) [PMID 35271311].
ATP2A2 interacts with PGRMC2 (BioGRID) [PMID 35271311]; PHB1 (BioGRID) [PMID 27025967]; PIK3C2A (DIP) [PMID 24357318]; PINK1 (BioGRID) [PMID 31300519]; PKHD1 (BioGRID) [PMID 34079125]; PKN2 (IntAct/BioGRID) [PMID 26496610]; PLEKHA4 (BioGRID) [PMID 31091453]; PLN (BioGRID/HPRD) [PMID 10809745, 11854448, 12032137, 28890335, 31046837]; PMAIP1 (BioGRID) [PMID 32913203]; POLD1 (BioGRID) [PMID 27684187]; POLR1G (BioGRID) [PMID 34079125]; POMK (IntAct/BioGRID) [PMID 32707033]; PON2 (BioGRID) [PMID 31536960]; POR (BioGRID) [PMID 31536960]; PPEF1 (IntAct/BioGRID) [PMID 28330616]; PPEF2 (IntAct/BioGRID) [PMID 27880917]; PPP6C (BioGRID) [PMID 27684187]; PPT1 (BioGRID) [PMID 26217791]; PRDM16 (BioGRID) [PMID 30462309]; PRKAB2 (IntAct) [PMID 24625528]; PRKN (BioGRID) [PMID 35256949, 35509820]; PSEN1 (IntAct/BioGRID) [PMID 25959826]; PTP4A3 (IntAct/BioGRID) [PMID 17353931]; PTPMT1 (IntAct/BioGRID) [PMID 27880917]; PTPRK (IntAct/BioGRID) [PMID 27880917].
ATP2A2 interacts with PTPRT (IntAct/BioGRID) [PMID 27880917]; RAB7A (IntAct/BioGRID) [PMID 26496610]; RAC1 (IntAct/BioGRID) [PMID 31980649]; RB1CC1 (BioGRID) [PMID 34226595]; RBX1 (BioGRID) [PMID 30349055]; RCHY1 (BioGRID) [PMID 34091597]; RECQL4 (BioGRID) [PMID 29229926]; RHOA (IntAct/BioGRID) [PMID 31871319, 31980649]; RHOF (BioGRID) [PMID 31871319]; RIC3 (BioGRID) [PMID 26186194]; RIN3 (IntAct/BioGRID) [PMID 32552912]; RMC1 (IntAct/BioGRID) [PMID 33144569]; RNF113A (BioGRID) [PMID 35819319]; RNF126 (BioGRID) [PMID 26508657]; RNF2 (BioGRID) [PMID 24457600]; RNF4 (BioGRID) [PMID 29180619]; RPN2 (BioGRID) [PMID 34079125]; RPS6 (IntAct/BioGRID) [PMID 29568061]; RUFY1 (BioGRID) [PMID 36282215]; RYBP (IntAct) [PMID 34316702]; S100A1 (BioGRID/HPRD) [PMID 12804600]; SEC61A1 (BioGRID) [PMID 24981860]; SEC61B (BioGRID) [PMID 34079125, 35271311]; SEC62 (BioGRID) [PMID 34079125]; SEC63 (BioGRID) [PMID 33957083].
ATP2A2 interacts with SH3BGRL (IntAct/BioGRID) [PMID 31980649]; SIGMAR1 (BioGRID) [PMID 35611810]; SINHCAF (BioGRID) [PMID 22865885]; SIRT1 (BioGRID) [PMID 30786847]; SIRT7 (BioGRID) [PMID 22586326]; SKI (BioGRID) [PMID 25670202]; SLC15A3 (IntAct/BioGRID) [PMID 30833792]; SLC16A1 (BioGRID) [PMID 24981860]; SLC16A11 (IntAct) [PMID 28666119]; SLC25A1 (BioGRID) [PMID 27684187]; SLC25A13 (BioGRID) [PMID 31536960]; SLC33A1 (IntAct/BioGRID) [PMID 26496610]; SLC3A2 (BioGRID) [PMID 22939629]; SLC4A4 (IntAct/BioGRID) [PMID 30021884]; SLN (BioGRID) [PMID 12032137, 28890335]; SOCS1 (BioGRID) [PMID 29991678]; SP7 (IntAct/BioGRID) [PMID 35140242]; SPP1 (BioGRID) [PMID 22779921]; SPRTN (BioGRID) [PMID 23254330, 33567341]; SQSTM1 (BioGRID) [PMID 33545068]; SRI (IntAct/BioGRID) [PMID 33060591]; SSR1 (BioGRID) [PMID 34079125]; STAT3 (IntAct/BioGRID) [PMID 35140242]; STAU1 (BioGRID) [PMID 30948266, 36232890]; STIP1 (BioGRID) [PMID 33239621].
ATP2A2 interacts with STK32C (IntAct/BioGRID) [PMID 32707033]; SUZ12 (BioGRID) [PMID 24457600]; TAGLN (IntAct) [PMID 32774160]; TAP1 (IntAct/BioGRID) [PMID 30833792]; TAP2 (BioGRID) [PMID 35961308]; TCTN2 (IntAct/BioGRID) [PMID 26638075]; TCTN3 (IntAct/BioGRID) [PMID 26638075]; TFDP1 (IntAct/BioGRID) [PMID 27705803]; TGOLN2 (IntAct/BioGRID) [PMID 29568061, 35696571]; TIFAB (IntAct) [PMID 32101751]; TIMM50 (DIP) [PMID 24357318]; TMEM63B (IntAct/BioGRID) [PMID 26496610]; TMPO (BioGRID) [PMID 28902428]; TMPRSS11B (BioGRID) [PMID 34709727]; TMPRSS2 (BioGRID) [PMID 34709727]; TMPRSS4 (BioGRID) [PMID 34709727]; TMT1A (BioGRID) [PMID 34079125]; TMX1 (IntAct) [PMID 22045338]; TNF (IntAct) [PMID 20195357]; TNFAIP3 (BioGRID) [PMID 34839354]; TNFRSF1A (IntAct) [PMID 14743216]; TNFRSF1B (IntAct) [PMID 14743216]; TP53 (BioGRID) [PMID 32807901]; TPP1 (BioGRID) [PMID 31536960]; TPTE (IntAct/BioGRID) [PMID 27880917, 28330616].
ATP2A2 interacts with TRADD (IntAct) [PMID 14743216]; TRAF6 (IntAct) [PMID 14743216]; TRIM13 (BioGRID) [PMID 17314412]; TRIM14 (BioGRID) [PMID 29053956]; TRIM25 (BioGRID) [PMID 29117863]; TRIM37 (BioGRID) [PMID 33194618]; TRIM67 (BioGRID) [PMID 36215168]; TTC3 (IntAct) [PMID 35914814]; TUBA1C (IntAct/BioGRID) [PMID 26496610]; TYRO3 (IntAct/BioGRID) [PMID 35384245]; UBQLN2 (BioGRID) [PMID 30442662]; UFL1 (BioGRID) [PMID 32807901]; UNC93B1 (IntAct/BioGRID) [PMID 30833792]; UNK (BioGRID) [PMID 25737280]; UQCRC1 (BioGRID) [PMID 31536960]; UQCRC2 (BioGRID) [PMID 31536960]; UQCRH (BioGRID) [PMID 31536960]; UQCRQ (BioGRID) [PMID 26344197]; USP53 (BioGRID) [PMID 35654790]; VAPA (BioGRID) [PMID 26344197, 35271311]; VAPB (BioGRID) [PMID 35271311]; VCP (BioGRID) [PMID 31536960, 35562734]; VDAC1 (BioGRID) [PMID 31536960]; VIRMA (BioGRID) [PMID 29507755]; VMP1 (BioGRID) [PMID 28890335].
ATP2A2 interacts with VTCN1 (BioGRID) [PMID 32938586]; WASF1 (DIP) [PMID 24357318]; WASF2 (DIP) [PMID 24357318]; WASF3 (DIP) [PMID 24357318]; WDR5 (BioGRID) [PMID 33022573]; WFS1 (IntAct) [PMID 25274773]; WWOX (BioGRID) [PMID 30619736]; XRCC3 (IntAct/BioGRID) [PMID 26496610]; ZBTB2 (BioGRID) [PMID 33301849]; ZC3H7A (BioGRID) [PMID 30995489]; ZNF330 (BioGRID) [PMID 34079125]; ZNF598 (BioGRID) [PMID 28685749]; ZNF746 (BioGRID) [PMID 25315684]; ZRANB1 (BioGRID) [PMID 35944360].
ATP2A2 is in a complex with CALM1 (CORUM) [PMID 19671701]; CALM2 (CORUM) [PMID 19671701]; CALM3 (CORUM) [PMID 19671701]; CAMK2A (CORUM) [PMID 19671701]; ILK (CORUM) [PMID 25208486]; KPNA1 (CORUM) [PMID 19671701]; PLN (CORUM) [PMID 24358354, 25208486, 26292938]; SLN (CORUM) [PMID 24358354].